Dermatophytosis of the body
Homo sapiens, Enrichr library PheWeb 2019

Set type: genes mapped to variants associated with a trait
Resource: http://pheweb.sph.umich.edu/

Genes (22):
- DACT1 (dishevelled binding antagonist of beta catenin 1)
- ZNF217 (zinc finger protein 217)
- GNA14 (G protein subunit alpha 14)
- SPMIP9 (sperm microtubule inner protein 9)
- SIM1 (SIM bHLH transcription factor 1)
- ADRA1D (adrenoceptor alpha 1D)
- ADRA1B (adrenoceptor alpha 1B)
- WWC2 (WW and C2 domain containing 2)
- PTPN14 (protein tyrosine phosphatase non-receptor type 14)
- HS3ST2 (heparan sulfate-glucosamine 3-sulfotransferase 2)
- THNSL2 (threonine synthase like 2)
- DIPK2A (divergent protein kinase domain 2A)
- MRPS22 (mitochondrial ribosomal protein S22)
- B3GNT3 (UDP-GlcNAc:betaGal beta-1,3-N-acetylglucosaminyltransferase 3)
- AC107021.1
- IL1RAPL2 (interleukin 1 receptor accessory protein like 2)
- IL1RAPL1 (interleukin 1 receptor accessory protein like 1)
- PLD5 (phospholipase D family member 5)
- PGRMC2 (progesterone receptor membrane component 2)
- GLIS3 (GLIS family zinc finger 3)
- ZZEF1 (zinc finger ZZ-type and EF-hand domain containing 1)
- KIAA1614 (KIAA1614)
